Methylprednisolone
Homo sapiens, Harmonizome dataset CTD Gene-Chemical Interactions

Link: http://ctdbase.org/detail.go?type=chem&acc=D008775
Set type: chemical
Association: gene-chemical associations by manual literature curation
Measurement: association by literature curation

Genes (29):
- HTR3A (5-hydroxytryptamine receptor 3A)
- VWF (von Willebrand factor)
- F8 (coagulation factor VIII)
- JAK1 (Janus kinase 1)
- CYP3A4 (cytochrome P450 family 3 subfamily A member 4)
- BAX (BCL2 associated X, apoptosis regulator)
- ABCB1 (ATP binding cassette subfamily B member 1)
- FOXO1 (forkhead box O1)
- DDIT4 (DNA damage inducible transcript 4)
- IL5 (interleukin 5)
- REN (renin)
- SOD2 (superoxide dismutase 2)
- ABCG2 (ATP binding cassette subfamily G member 2 (JR blood group))
- MBP (myelin basic protein)
- CAPN2 (calpain 2)
- FCER2 (Fc epsilon receptor II)
- BCL2 (BCL2 apoptosis regulator)
- GFAP (glial fibrillary acidic protein)
- FBXO32 (F-box protein 32)
- CAT (catalase)
- STAT6 (signal transducer and activator of transcription 6)
- IL4R (interleukin 4 receptor)
- GPX1 (glutathione peroxidase 1)
- IL4 (interleukin 4)
- TRIM63 (tripartite motif containing 63)
- CXCL8 (C-X-C motif chemokine ligand 8)
- MAPK1 (mitogen-activated protein kinase 1)
- AKT1 (AKT serine/threonine kinase 1)
- CASP3 (caspase 3)
